Gene list: Ketosis
Species: Homo sapiens
Database: Enrichr library DisGeNET
Set type: genes associated with a disease
Resource: https://www.disgenet.org

Genes (45):
ACAA1, ACAA2, ACAT1, ADA, ADH1B, ADRB3, ALDH2, BCKDHA, BCKDHB, CD9, CHP1, CMA1, CYC1, DBT, FBP1, FGF21, GCDH, GCK, GCLC, GHSR, GYS2, HADHB, HLA-DRB1, INSR, LPL,
MCAT, MCTS1, MLYCD, MMAA, MMAB, NRSN1, PAX4, PHKA2, PHKG2, RBM45, SLC16A1, SLC2A2, SLC30A10, SLC30A8, SLC37A4, SOAT1, SREBF1, TMED2, TPPP, ZFP57
